Organism: Homo sapiens
Source: Enrichr library Azimuth 2023
Set type: marker genes of a cell type
Resource: https://azimuth.hubmapconsortium.org/

Genes (9):
SPIB, IL3RA, SMPD3, SERPINF1, LILRA4, PLD4, MZB1, IRF4, TPM2

Gene set: PBMC-L2-Plasmacytoid Dendritic Cell
